Organism: Mus musculus
Source: Enrichr library MGI Mammalian Phenotype Level 4 2024
Set type: genes associated with a phenotype
Resource: http://www.informatics.jax.org/

Genes (11):
Atp6v0a4, Bsnd, Ca2, Clcnka, Cyp11b1, Hnf4a, Kcne1, Scnn1b, Slc12a3, Stk39, Wnk4

Gene list: Hypokalemia MP:0004119
